Organism: Canis lupus familiaris
Source: Gene Ontology annotations
Aspect: molecular function
Evidence codes: IBA biological aspect of ancestor; IEA electronic annotation; ISS sequence or structural similarity

Genes annotated directly (4):
- A0A8I3PN41: enables, IBA; IEA
- CRYZ (crystallin zeta): enables, IBA; IEA
- DUOX1 (dual oxidase 1): enables, ISS; IEA
- QDPR (quinoid dihydropteridine reductase): enables, IBA; IEA

Genes annotated directly: enables, IEA (8):
- CBR3 (carbonyl reductase 3)
- DECR1 (2,4-dienoyl-CoA reductase 1)
- DUS2 (dihydrouridine synthase 2)
- GRHPR (glyoxylate and hydroxypyruvate reductase)
- LBR (lamin B receptor)
- MTRR (5-methyltetrahydrofolate-homocysteine methyltransferase reductase)
- NDOR1
- TP53I3 (tumor protein p53 inducible protein 3)

GO term: NADPH binding
Binding to the reduced form, NADPH, of nicotinamide-adenine dinucleotide phosphate, a coenzyme involved in many redox and biosynthetic reactions.
Identifier: GO:0070402
Synonyms: NADP (reduced) binding; reduced NADP binding; reduced nicotinamide adenine dinucleotide phosphate binding
Parent terms: is a anion binding; is a NADP binding
